# sodium:proton antiporter activity

Organism: Xenopus laevis
Source: Gene Ontology annotations
Aspect: molecular function
Evidence codes: IEA electronic annotation

Enables the transfer of a solute or solutes from one side of a membrane to the other according to the reaction: Na+(out) + H+(in) = Na+(in) + H+(out).

Genes annotated directly: enables, IEA (10):
slc9a7.L, slc9a4.S, slc9a4.L, slc9a1.S, slc9a1.L, slc9a6.L, slc9a9.L, slc9a8.S, slc9a5.L, slc9a7.S

Identifier: GO:0015385
Synonyms: sodium/hydrogen antiporter activity; sodium:hydrogen antiporter activity; sodium:hydrogen exchange activity; sodium:hydrogen exchanger
Parent terms: is a sodium ion transmembrane transporter activity; is a metal cation:proton antiporter activity
